# positive regulation of chemokine (C-C motif) ligand 5 production (GO:0071651)

Organism: Mus musculus
Source: miEAA, GO Annotations indirect mature

microRNAs (17):
- mmu-miR-466i-3p
- mmu-miR-466f-3p
- mmu-miR-466i-5p
- mmu-miR-466l-5p
- mmu-miR-1187
- mmu-miR-362-3p
- mmu-miR-466a-5p
- mmu-miR-1198-5p
- mmu-miR-34b-5p
- mmu-miR-466k
- mmu-miR-466e-5p
- mmu-miR-511-3p
- mmu-miR-329-3p
- mmu-miR-466d-5p
- mmu-miR-1b-5p
- mmu-miR-467f
- mmu-miR-466p-5p
